Organism: Mus musculus
Source: Mouse Genome Informatics, Mammalian Phenotype annotations of single-gene genotypes

Genes whose perturbation gives this phenotype (8):
- Atpsckmt (ATP synthase C subunit lysine N-methyltransferase): Atpsckmt<em1(IMPC)J>/Atpsckmt<+> PMID:37944527
- Gria1 (glutamate receptor, ionotropic, AMPA1 (alpha 1)): Gria1<em1(IMPC)H>/Gria1<em1(IMPC)H>
- Lpcat2 (lysophosphatidylcholine acyltransferase 2): Lpcat2<tm1.1Tksh>/Lpcat2<tm1.1Tksh> PMID:28341636
- Mmp16 (matrix metallopeptidase 16): Mmp16<tm1b(EUCOMM)Wtsi>/Mmp16<tm1b(EUCOMM)Wtsi>
- Stmn2 (stathmin-like 2): Stmn2<em1Jmi>/Stmn2<em1Jmi> PMID:35767949
- Tecpr2 (tectonin beta-propeller repeat containing 2): Tecpr2<em1Wei>/Tecpr2<em1Wei> PMID:33218264
- Usp14 (ubiquitin specific peptidase 14): Usp14<nmf375>/Usp14<nmf375> PMID:24358326
- Zfhx2 (zinc finger homeobox 2): Zfhx2<tm3Ymri>/Zfhx2<tm3Ymri> PMID:29253101

Phenotype: increased mechanical nociceptive threshold
a higher than average point at which mechanical pain sensation is first detectable
Identifier: MP:0020955
Synonyms: hyporesponsive mechanical nociception; mechanical hypoalgesia
Parent terms: is a abnormal mechanical nociception; is a hypoalgesia
